Organism: Rattus norvegicus
Source: Gene Ontology annotations
Aspect: biological process
Evidence codes: ISO sequence orthology

Genes annotated directly (3):
- Eif1 (eukaryotic translation initiation factor 1): acts upstream of or within, ISO
- Exosc10 (exosome component 10): acts upstream of or within, ISO
- Upf1 (UPF1, RNA helicase and ATPase): acts upstream of or within, ISO

GO term: positive regulation of mRNA cis splicing, via spliceosome
Any process that activates or increases the frequency, rate or extent of mRNA cis splicing, via spliceosome.
Identifier: GO:1905746
Parent terms: is a positive regulation of mRNA splicing, via spliceosome; is a regulation of mRNA cis splicing, via spliceosome
Regulates: positively regulates mRNA cis splicing, via spliceosome
